GO term: protein localization to perinuclear region of cytoplasm
Species: Homo sapiens
Database: Gene Ontology annotations
Description: A process in which a protein is transported to, or maintained in, a location within the perinuclear region of the cytoplasm.
Identifier: GO:1905719
Synonyms: protein localisation in perinuclear region of cytoplasm; protein localisation to perinuclear region of cytoplasm; protein localization in perinuclear region of cytoplasm; protein localization to perinuclear cytoplasm
Parent terms: is a intracellular protein localization
Aspect: biological process
Evidence codes: IDA direct assay; IEA electronic annotation; IMP mutant phenotype

Genes annotated directly (9):
- AKTIP (AKT interacting protein): involved in, IMP PMID:32073997
- FHIP1A (FHF complex subunit HOOK interacting protein 1A): involved in, IMP PMID:32073997
- FHIP1B (FHF complex subunit HOOK interacting protein 1B): involved in, IMP PMID:32073997
- HOOK1 (hook microtubule tethering protein 1): involved in, IMP PMID:32073997; IEA
- HOOK2 (hook microtubule tethering protein 2): involved in, IMP PMID:32073997; IEA
- HOOK3 (hook microtubule tethering protein 3): involved in, IMP PMID:32073997
- RNF26 (ring finger protein 26): involved in, IDA PMID:27368102
- SEPTIN14 (septin 14): involved in, IMP PMID:33228246
- SQSTM1 (sequestosome 1): involved in, IDA PMID:27368102
